# thiopurine S-methyltransferase activity

Organism: Danio rerio
Source: Gene Ontology annotations
Aspect: molecular function
Evidence codes: IBA biological aspect of ancestor; IEA electronic annotation; ISS sequence or structural similarity

Catalysis of the reaction: S-adenosyl-L-methionine + a thiopurine = S-adenosyl-L-homocysteine + a thiopurine S-methylether.

Genes annotated directly (1):
- tpmt.1 (thiopurine S-methyltransferase, tandem duplicate 1): enables, IEA; ISS; IBA

Identifier: GO:0008119
Parent terms: is a S-methyltransferase activity; is a S-adenosylmethionine-dependent methyltransferase activity
